Organism: Homo sapiens
Source: Probes & Drugs

Targets (11):
- CCNH (cyclin H): biochemical pActivity 6.92
- CCNA2 (cyclin A2): biochemical pActivity 5.35
- RPS6KA3 (ribosomal protein S6 kinase A3): cellular pActivity 5.35
- CDK9 (cyclin dependent kinase 9): biochemical pActivity 6.43
- MNAT1 (MNAT1 component of CDK activating kinase): biochemical pActivity 6.92
- CCNT1 (cyclin T1): biochemical pActivity 6.43
- CDK13 (cyclin dependent kinase 13): inhibitor; biochemical pActivity 6.55
- CDK12 (cyclin dependent kinase 12): inhibitor; covalent; biochemical pActivity 6.81
- CCNK (cyclin K): biochemical pActivity 6.55
- CDK2 (cyclin dependent kinase 2): biochemical pActivity 5.35
- CDK7 (cyclin dependent kinase 7): biochemical pActivity 6.92

Compound: BSJ-01-175
